# negative regulation of interleukin-18-mediated signaling pathway

Organism: Mus musculus
Source: Gene Ontology annotations
Aspect: biological process
Evidence codes: IMP mutant phenotype

Any process that stops, prevents or reduces the frequency, rate or extent of interleukin-18-mediated signaling pathway.

Genes annotated directly (1):
- Cyld (CYLD lysine 63 deubiquitinase): involved in, IMP PMID:32424362

Identifier: GO:2000493
Synonyms: negative regulation of interleukin-18-mediated signalling pathway
Parent terms: is a negative regulation of cytokine-mediated signaling pathway; is a regulation of interleukin-18-mediated signaling pathway
Regulates: negatively regulates interleukin-18-mediated signaling pathway
